Organism: Homo sapiens
Source: Rat Genome Database disease ontology annotations
Evidence codes: IAGP association of genotype and phenotype

Genes annotated directly (1):
- FLVCR1 (FLVCR choline and heme transporter 1): IAGP from ClinVar; IAGP from OMIM; IAGP from ClinVar PMID:25741868; 1 more

Disease: neurodevelopmental disorder with microcephaly, absent speech, and hypotonia
An autosomal recessive intellectual developmental disorder that is characterized by global developmental delay, hypotonia with virtually no motor skill acquisition, and profoundly impaired intellectual development with absent speech and that has material basis in homozygous or compound heterozygous mutation in the FLVCR1 gene on chromosome 1q32.
Identifier: DOID:0051030
Synonyms: NEDMISH
Parent terms: is a autosomal recessive intellectual developmental disorder; is a microcephaly; is a Muscle Hypotonia; is a speech disorder
